Organism: Canis lupus familiaris
Source: Gene Ontology annotations
Aspect: molecular function
Evidence codes: IBA biological aspect of ancestor; IEA electronic annotation

Genes annotated directly (1):
- ZNF445 (zinc finger protein 445): enables, IBA

Genes annotated directly: enables, IEA (5):
- MBD1 (methyl-CpG binding domain protein 1)
- MECP2 (methyl-CpG binding protein 2)
- EGR1 (early growth response 1)
- WT1 (WT1 transcription factor)
- MACROH2A1 (macroH2A.1 histone)

GO term: double-stranded methylated DNA binding
Binding to double-stranded methylated DNA. Methylation of cytosine or adenine in DNA is an important mechanism for establishing stable heritable epigenetic marks.
Identifier: GO:0010385
Parent terms: is a double-stranded DNA binding
